GO0008016 regulation of heart contraction
Homo sapiens, miEAA, miRWalk GO mature

microRNAs (34):
- hsa-let-7a-5p
- hsa-let-7b-5p
- hsa-let-7e-5p
- hsa-miR-1-3p
- hsa-miR-124-3p
- hsa-miR-132-3p
- hsa-miR-133a-3p
- hsa-miR-133b
- hsa-miR-148b-3p
- hsa-miR-15b-5p
- hsa-miR-181a-5p
- hsa-miR-18a-5p
- hsa-miR-192-5p
- hsa-miR-194-5p
- hsa-miR-204-5p
- hsa-miR-206
- hsa-miR-21-5p
- hsa-miR-215-5p
- hsa-miR-23b-3p
- hsa-miR-26b-5p
- hsa-miR-27a-3p
- hsa-miR-324-5p
- hsa-miR-330-3p
- hsa-miR-335-5p
- hsa-miR-342-3p
- hsa-miR-34a-5p
- hsa-miR-361-3p
- hsa-miR-375-3p
- hsa-miR-425-5p
- hsa-miR-484
- hsa-miR-615-3p
- hsa-miR-7-5p
- hsa-miR-877-5p
- hsa-miR-98-5p
